NONHSAG003221
Homo sapiens, miEAA, NPInter mature

microRNAs (11):
hsa-miR-146b-5p hsa-miR-4782-5p hsa-miR-7153-5p hsa-miR-146a-3p hsa-miR-668-3p hsa-miR-219a-5p hsa-miR-216a-3p hsa-miR-330-3p hsa-miR-490-3p hsa-miR-371a-3p hsa-miR-370-3p
